PMC3806867-pone.0077232.s004.xlsx-VENNTURE Gene List UP-2
Homo sapiens, Enrichr library Rummagene signatures

Study: PMC3806867
Set type: gene sets mined from supplementary tables of open-access papers
Resource: https://rummagene.com/

Labelled up (133):
NUMB, C2CD2, FRMD4A, SENP6, ZC3H11B, USP34, FGD6, UBR2, CSRNP1, KLF9, LEMD3, SCP2, GLS, ITCH, CDC40, FMNL2, AKIRIN1, ADAM17, TLK2, COG3, GBE1, ING2, OSBP, YES1, TMEM41B,
FBXL20, MCCC1, SSH2, KMT5B, SIN3A, UTP25, SUGP2, CRKL, DOCK11, FNIP1, NR2C1, SMAP1, SC5D, SCD, CAMLG, GLUD1, SH3KBP1, GLUD2, ZNF770, ALDOC, TBC1D23, TCF12, MOXD1, MKRN4P, ALDH9A1,
ZNF667, HEATR5B, TANC1, ZC3H7A, ANKRD13A, PRRG1, LIMCH1, PHACTR4, TSC22D2, CCDC25, COG6, NIPSNAP1, ASB3, ASH2L, HEATR5A, YEATS2, ATOSA, SQLE, TMEM131, GPR75-ASB3, GARRE1, CLIP4, AGTPBP1, MTM1, SS18L1,
TANK, ANAPC1, GFPT1, ECPAS, AHNAK, C2CD5, TYW3, RAB8B, POU2F1, ALDH1A3, PCCA, STK39, ZC3H11A, RLF, PCNX1, USP10, SP1, TP53BP1, KDM3A, MKRN1, HIF1A, RPL37, AHCYL1, ANKRD28, MPDZ,
RGS20, ADIPOR2, IFTAP, CCNG1, BCAR3, DENND11, SNX16, ASPH, SEC24B, PRDM4, AKAP13, ACACA, MCFD2, MRPS9, KCNMA1, PRICKLE2, PHF21A, ITGA2, LTA4H, AFF1, METTL5, INSIG1, MYO6, PHLDA1, FOXO3,
ZFAND1, PAPPA, IBTK, NT5E, CCSER2, SETD3, SNX30, JARID2
